Transcription factor: ZNF525 (zinc finger protein 525)
Species: Homo sapiens
Database: ChEA3 tissue library, innate immunity
Content: genes co-expressed with the factor in samples of this tissue

Co-expressed genes (300):
PSMD10P2, GPR83, ARHGEF3, ACOXL, ZFP42, ALG6, ZNF619, ZNF440, ZNF321P, WBP2NL, BTBD7P1, TCEANC, PARGP1, PCDHB11, EFCAB3, WDR72, ZNF765, USP28, CTD-2245F17.3, RDH16, ZNF843, LHFPL5, GREB1, BSND, NOG,
ZNF273, IGHVII-28-2, CCDC198, IZUMO1, AOPEP, OPRD1, AC006335.11, TINAGL1, RP11-17M15.2, CORIN, ZNF439, AC007326.1, RPL7P41, ARL17A, ZNF717, MAGIX, GDPD4, P2RY10, TRPV3, MYO3B, C6orf141, PLIN5, TRNT1, DENND2C, EPPK1,
MSANTD1, ZNF826P, PROM2, TCP11L2, RAB30, TNFSF11, FARP2, ADGRF1, SLC19A4P, RP11-58E21.1, SLC52A3, POTEI, TRAF5, DCDC1, ZMYM6, NOX5, UGT8, GSTT4, DDHD1, GRK7, ADGRG2, DLEU1, CNTNAP5, G2E3, TMPRSS3,
SEC14L6, DDX50P1, ZNF430, LDHAL6CP, ATP5F1AP10, XKR5, HOATZ, NXNL2, MIXL1, CTB-159G17.4, MTND4LP30, AC008072.1, CTD-2331H12.8, TPD52L1, MOB1A, LPIN3, ZNF345, RP11-453N18.1, AL022067.1, RFX5, ZNF844, ART3, CLEC2D, C4BPB, PRR27,
KCTD18, ZNF490, ANKRD45, HTR1D, MTND2P12, MALL, FOXL2NB, ZNF578, RP11-462B18.1, EYS, RASSF6, ENPP6, RP11-408A13.2, RP11-231P20.6, LPAL2, ATP6V0A2, STAP1, SPATA4, CCL28, TCF23, NKIRAS1, DR1, GADL1, ZNF876P, PGCKA1,
SEC14L5, KLC3, CCDC171, ZNF716, CDH7, GRHL2, PCBD2, AC007136.1, MDS2, LGSN, MYH7B, NPAP1P2, ABCC13, MREGP1, LRAT, CEP295, SLC6A14, SLC25A45, JAK1, ANGPT2, ROCK1P1, ZCCHC9, SOWAHA, STK4, ZNF594,
SYDE2, RP11-2I17.1, BNIP3P28, AC016712.1, GS1-124K5.2, P2RX5-TAX1BP3, ZNF493, CLDN16, ZNF500, IGKV2-19, ALG11, AC025335.1, RP11-495P10.10, LRRC18, CTC-360J11.5, AP003068.18, EHHADH, SYNE4, PPARA, HSFY5P, LINC01347, HERC2P3, BTN3A1, ATP1B4, RP1L1,
RAB11AP2, CATSPER2P1, CATSPERG, CCDC158, SENP8, HNRNPDLP3, RP11-694O4.1, RP11-1396O13.14, RP1-300I2.3, CNGA1, MTCYBP6, IGKV1-35, A2ML1, AC004129.7, RP11-344N17.15, GDA, RP6-166C19.12, RP6-166C19.13, RP6-166C19.15, RP6-166C19.19, RP6-166C19.21, RP11-56P9.8, RP11-56L13.6, RP11-657G5.2, RPS2P45,
AGXT, KIAA0825, IGKC, RP11-1299A16.1, RP11-107P7.2, OR7D2, SYCP1, AC068287.1, BHMT, PDE4C, RP11-1437A8.2, RP13-213K19.1, RP11-762H8.2, DNAH6, ZNF620, PLG, RP11-368M16.8, RP11-536P16.8, HTN3, OR4C7P, ZNF626, DAZ3, RIPOR2, STPG4, CTD-2526A2.5,
RP11-97I14.1, CTC-360J11.6, FAM90A22, H2AC2P, ZNF225, ACADL, OR5AC1, CDC20B, ZNF519P2, ZNF808, RPL7AP13, RP13-644M16.5, CTD-2127O16.2, ZNF572, IHO1, ZNF486, RP11-74M13.3, ZNF680, RP4-633H17.2, KIF6, RARRES2P7, RP11-373F14.2, TRIM60P9Y, RP13-146A14.1, MTND4LP19,
IGLV3-31, RP11-841C19.4, AP000949.1, RARRES2P6, RPS29P26, AC027124.3, RP1-81D8.4, SLFN12L, AC004022.7, RP11-432M8.14, CT47A10, CT47A2, CT47A3, CT47A4, CT47A5, CT47A8, CT47A9, DEFB112, RP11-359P18.2, RP5-1021I20.7, RP11-324E6.4, RP11-413N13.1, RP11-359P18.8, PCDHGA1, SLC1A6,
IGKV2D-36, CASP8, SPATA21, OR9I1, RP11-66B24.3, RP11-586D19.1, IGHVIII-67-2, AC009161.1, RP11-25D10.1, AC087651.1, QRSL1, DEFB108A, DEFB105B, RP11-88H1.1, RP4-710L4.2, RHBDD1, ARL17B, RP5-1014O16.9, RP11-472F19.1, KCNJ14, RP11-265D19.8, RP11-101B14.4, RP11-80N2.2, TP53TG3GP, RP11-183E24.1
